Transcription factor: Gata1 (GATA binding protein 1)
Organism: Mus musculus
Source: UniBind robust binding sites (part 1 of 4)
Method: ChIP-seq peaks with a well-placed motif match, within 1000 bases of a transcription start site; from most of the collection's experiments

Genes with a site, most supported first (10901):
Crlf3, Mylk3, ENSMUSG00000087442, Tspan32, Lyl1, Hmbs, Gm28857, Tmcc2, Sde2, Rac2, Epor, Ppox, Zfp207, Brms1l, Depdc1b, ENSMUSG00000090358, Cpox, Trim56, Gm45206, Ddias, Prcp, Zfp426, Atg4d, Tmod3, Ctse,
Ahctf1, ENSMUSG00000073486, Hk1, Pemt, Crk, Unc13d, Isca2, Npc2, Pheta2, n-R5s41, Tedc2, Zdhhc24, Znfx1, Rabgef1, Gm43912, C3ar1, Art4, Tmem86b, Spty2d1, Gm32031, Pik3r2, ENSMUSG00000100691, Lonp2, Gm20661, Gm11188,
Slfn14, Arl4a, Nfe2, Pigq, Lpin2, Fth1, Hemgn, Add1, Mir7036b, Psg16, Gm15774, Lsm4, Klf1, Prdx2, Dpy19l1, Tbcel, Cep70, Gm38327, Gm28286, Tcf3, Gm12107, Iba57, Snord118, Gm12306, ENSMUSG00000112971,
Cd47, Smim3, Fpgs, Tmx4, Frrs1, Gm12529, Pigv, Fbxo42, Smim1, Dnajb6, ENSMUSG00000053121, Ccng2, Gm33100, Gm33370, Gm13842, Rasal1, Gm15749, Mrps17, Snca, Gypa, Icam4, Acp5, Apeh, Ccrl2, Cflar,
Slc16a10, Psme3, 6030468B19Rik, H2bc15, Gm31452, Gm49024, Emc9, Irf9, Pacsin2, Rab5a, ENSMUSG00000087838, Slc14a1, ENSMUSG00000098462, Cd274, Got1, Stam, Stamos, Stom, Pofut1, Plagl2, ENSMUSG00000094959, ENSMUSG00000095871, Mir5123, Tal1, Snora16a,
Snhg12, ENSMUSG00000105911, Snora44, ENSMUSG00000064949, Taok3, Tfr2, Kel, Gm43904, B9d2, Cox7a1, ENSMUSG00000099137, Lcmt1, ENSMUSG00000054247, Gm18001, Ifrd2, Gm29114, Gm29358, Aldh9a1, Tcp11l2, Specc1, Plekhm1, 5430401H09Rik, Rala, ENSMUSG00000113528, Trappc9,
Csf2rb, Tbc1d24, U2af1, Xpnpep1, Ciz1, Nfe2l2, E030042O20Rik, ENSMUSG00000118479, Slc12a6, Galk2, Gid8, Stk40, Psmb2, Gm16287, ENSMUSG00000106438, Arf5, Nt5c3, Rybp, Zfp146, Gm5113, Gm45713, Flt3l, Plekha4, Alpk3, Arrb1,
Aqp8, Mir3103, Ccdc82, Adpgk, Parp16, Cish, Gm16343, Uba7, Dnajb2, Amd1, Zrsr1, Ublcp1, ENSMUSG00000092889, Ift20, Tnfaip1, Utp6, Erln, ENSMUSG00000112983, Ddx41, ENSMUSG00000114633, Isca1, ENSMUSG00000089875, Zfp385a, Gm20161, Zfp414,
Slc29a1, Tspo2, Slc25a23, Btrc, ENSMUSG00000096764, Mtfr1, 5730460C07Rik, Mllt3, Gm42965, Gm42466, Cracd, ENSMUSG00000103529, Gm38102, ENSMUSG00000107322, Lrwd1, Alkbh4, Gpr146, St7, Lpar5, Ptpre, Slc7a5, Nxpe4, Gata1, Tex30, Cab39,
Gm37671, Pcmt1, Myo18a, Ints2, Wnk4, Daam1, Gm22806, Smad5, ENSMUSG00000098328, ENSMUSG00000098614, ENSMUSG00000098732, Eif3d, C230037L18Rik, Samsn1, Gm49704, Cryzl1, Tnfaip8, Ddb1, Tkfc, Hhex, Cuedc2, Enkur, Thnsl1, ENSMUSG00000087528, Mbnl1,
ENSMUSG00000074344, Gm42732, Mir5619, Gm43545, Sbds, Tyw1, E230016M11Rik, Rad52, ENSMUSG00000097831, Hnrnpl, Ppp1r15a, Gm27252, Ypel3, ENSMUSG00000055323, Fadd, Ap1m1, Ddx19a, ENSMUSG00000074052, Hyou1, ENSMUSG00000111088, Gm49759, 9230112J17Rik, Herc1, Gm27255, ENSMUSG00000097211,
Btg2, Ndufs2, Slc30a10, Gm2061, Gm38161, Cdk19, Gm47697, Ccdc117, Zfp62, Llgl1, Scrn2, Ormdl3, Gm11742, Trappc12, Eipr1, ENSMUSG00000100022, Rfesd, Fam169a, Gm41043, Dcaf11, Hdac7, Dnajb11, Tbccd1, Pdia2, Ticam1,
Fbxo11, Mbd1, Ehbp1l1, Gm16538, Man1b1, Cops2, Gnas, Uckl1os, Zbtb5, Rraga, Urod, Elovl1, Nfyc, Arid1a, Scarb1, Por, Zfp655, 1600020E01Rik, Akt2, Platr32, Arl6ip1, Ptdss2, Mcph1, Eif4ebp1, Otud5,
Neurl3, Dnpep, Asic4, Fam20b, Gm37502, Atf6, ENSMUSG00000053925, Fbxo5, Lims1, Dazap1, Tmpo, Usp15, ENSMUSG00000099088, Gm4129, Cs, Ap1b1, Ddx56, Il9r, Ankfy1, ENSMUSG00000088136, Sp2, Sgsh, Slc26a11, Cenpo, Ptrhd1,
Cox16, Oxsm, Gm47794, Gm24204, Zfp54, Pi16, Ino80c, Malat1, Gm37376, Rab3il1, ENSMUSG00000118369, Pdss1, ENSMUSG00000069136, Spopl, ENSMUSG00000087595, Tmem250, Lmo2, Gm14221, Clta, Slc6a9, Rlf, Rsrp1, Pank4, Bloc1s4, Gm43701,
Cryba4, Gm44698, Fbl, Ap2a1, Srcap, 1700008J07Rik, 9430038I01Rik, Map2k7, Gm49320, Pkd1l3, Mphosph6, ENSMUSG00000074065, Arv1, Ttc13, Kri1, Rbp2, Cmtm6, Wdr13, Slc38a5, Gm26616, Creg1, ENSMUSG00000104351, Ackr1, Bclaf1, ENSMUSG00000069713,
Metap2, Itga2b, Icam2, Tmx1, Sptb, Gm47650, 5033406O09Rik, H2bc6, ENSMUSG00000080741, Gm6093, Gm47916, Ninj1, Gm47533, Psmc6, Mrpl52, 1700123O20Rik, Hmbox1, Ints9, Zfp706, Atf1, Soat2, Parn, Gm15760, Gm49797, Cxxc1,
A330094K24Rik, Zeb2, Dgkz, Epb42, Hypk, Serinc4, Shld1, Manbal, Sack1d, Slc39a8, Dnaja1, Mir207, Alg2, Sec61b, Jun, Artn, Mtf1, ENSMUSG00000077323, Gm28872, Ppp1r8, Rhd, Gm13010, Usp48, Tnfrsf14, Med13l,
Sumf2, Kctd7, Gm50473, Pop7, 9130604C24Rik, Mepce, Zcwpw1, Add2, Gt(ROSA)26Sor, Slc2a3, ENSMUSG00000109015, Gm45054, ENSMUSG00000108620, Dctn6, Ces2g, Cmip, Zfp846, Gm17545, U2surp, Gm28424, Tfdp2, Inka1, ENSMUSG00000088955, Acsl4, Il1rl1,
Cops9, Macir, Gm53038, ENSMUSG00000099959, Gm37115, Lbr, ENSMUSG00000038491, Natd1, Tvp23b, Tlcd1, Wsb1, Tom1l1, Hectd1, Acin1, Rec8, Nudt18, Tars1, Fam227a, Ddx23, 3300005D01Rik, D330041H03Rik, Rab40c, Mea1, Klhdc3, 4930405O22Rik,
Neat1, ENSMUSG00000098543, ENSMUSG00000098974, ENSMUSG00000098986, Rom1, Incenp, Fen1, Tmem258, Ptgdr2, Cep55, ENSMUSG00000069554, Gm50323, Zeb2os, Mir1955, Ap5s1, Prelid3b, Polr3k, Gm37261, Gmps, Lrrc39, Ostc, ENSMUSG00000084343, Sfpq, Srrm1, Psmd9,
Vkorc1l1, Vmn1r4, Abcg2, ENSMUSG00000085039, Gm44632, Wdr73, Zfp553, Ank1, Wwp2, Taf1c, Rab11a, Gm36948, Mapk6, 4933433G15Rik, Zfp949, Lrrfip2, Eif1b, D830035M03Rik, Gm15203, Gm50472, Cul3, St8sia4, Tsn, Zranb3, R3hdm1,
Rgs18, Psen2, Tmprss9, ENSMUSG00000054027, Ddit3, ENSMUSG00000092384, LOC139637967, Rapgef6, Zfp652, Zfp652os, Gna13, Slc25a21, ENSMUSG00000088789, Mir3069, Slmap, Hnrnpc, Lrp10, ENSMUSG00000115767, Sacs, Wbp4, Elf1, Gm16137, Cyb5r3, Pfkm, Rogdi,
Abcf3, Dynlt2b, Ezr, Gm45871, Scyl1, Capn1, Exoc6, ENSMUSG00000114796, Tubb4b, Abl1, Gm13427, Cdca7, Tfpi, Spi1, A930019D19Rik, ENSMUSG00000087129, Zmynd8, Dnajc19, Mef2d, Kif2c, Ermap, Srsf4, Asl, Get4, Atp6v1f,
Gm15884, Tigar, Arhgef1, Gsk3a, Blvrb, Mrps12, Sars2, Atf5, ENSMUSG00000074141, Nup62, Gm5331, Gm32633, Gm44951, Mri1, Mt1, Mon1b, Gm15899, Abcg4, Kif23, Rab8b, Nedd4, Inhca, Atp2b4, Spta1, Zwint,
Gpx4, Pwwp3a, Adat3, Scamp4, Yeats4, Gm48772, Kics2, Esyt1, Vps53, Nek8, Nlk, Slc35b1, Gm29477, Atp6v0a1, Tmc6, Fn3k, Baz1a, Gm20403, Gm22973, ENSMUSG00000113722, Wdr37, Ranbp9, A430057M04Rik, Pkhd1l1, Gga1,
Parvb, ENSMUSG00000097068, Pcbp2, Zfp213, Amdhd2, Tbl3, Pdxk-ps, Ccnd3, Nfya, Map3k2, Dtwd2, Gm16283, 1500015A07Rik, Urm1, Phyhd1, LOC139307843, Ggta1, Gorasp2, Gm26558, Ube2l6, Commd9, Sord, Acss1, Id1, Mynn,
Gm43121, Gm43542, Zcchc17, Snrnp40, Plekhg5, Tprg1l, Rsbn1l, Mrps18c, Helq, Gm43511, ENSMUSG00000094377, ENSMUSG00000096243, Kdm2b, Tmem120b, Kntc1, Rsrc2, Rcc1l, B230377A18Rik, Immt, Gm44771, ENSMUSG00000108010, Cacna1c, Usp18, Arhgdib, Cnot3,
Pinlyp, Xrcc1, Zfp607b, Gm44702, Tulp2, Gm45808, Grin2d, Rabep2, Mylpf, Tbc1d10b, Gins4, Pgls, Calr, ENSMUSG00000087685, Brd7, Gse1, Gm26787, ENSMUSG00000095892, Plscr2, Slc22a13b, Pcyt1b, ENSMUSG00000100954, ENSMUSG00000089429, Cabin1, Arhgap45,
Sbno2, Zbtb7a, Rpl41, Rps26, Mgat4b, Aldh3a2, Abhd15, Kat7, Gm11520, Gip, Hspb9, Nup85, Inf2, Slc17a4, Gm47076, Poc5, Pdhb, Dennd6a, Kctd9, Cdca2, Mycbp2, Cyrib, Asap1, Zfp707, Slc25a17,
Dennd6b, Gm26569, Slc51a, Axin1, Mocs1, Gm20540, Fech, Cd226, Mark2, Optn, Sapcd2, ENSMUSG00000108210, Pax6, Dapp1, Gm43400, Csf3r, Gm29942, Evi5, Tbxas1, Shq1, Ndufa9, Tfpt, Prpf31, Zfp141, Abcc6,
Gm45001, Chaserr, Blm, Gm15880, Rbbp6, AI467606, Orai3, B230206H07Rik, Taldo1, Pskh1, Slc12a4, Pla2g15, 1700016A09Rik, Zfpm1, Fli1, Ift46, Ppp1r3f, Mrpl15, ENSMUSG00000103531, Gm28942, Asb1, Hdlbp, Ing5, Dars1, Gamt,
Pawr, Cct2, Ikzf1, Snrnp25, Gm12195, Hnrnph1, Il13, Oxld1, Ccdc137, Ccdc85c, Pitrm1, H2ac13, ENSMUSG00000105014, H3c10, Gm17039, Gm28044, Zfp953, Tmem167, Xrcc4, Ankra2, Utp15, Rad17, ENSMUSG00000078941, Ero1a, ENSMUSG00000053588,
Ccar2, Nadk2, Itgb7, Txndc11, Polh, Xpo5, Treml1, Yju2, Gm16712, Calm2, ENSMUSG00000091695, Pepf, D030056L22Rik, Fxn, Pabir1, Pip5k1b, Cdc37l1, Cutc, Cox15, Pdcd4, Il1bos, Psmf1, Mybl2, Zfp512b, Arhgef2,
Clca3a1, Slc25a51, Stx17, Mtfr1l, AW011738, Lmbr1, ENSMUSG00000097561, ENSMUSG00000106834, Txk, Cit, Nipsnap2, Ap4m1, Mcm7, Atp5mf, Ahcyl2, Casp2, Nop53, ENSMUSG00000093249, Hif3a, Shkbp1, Pdcd2l, Dhdh, Tph1, Gm44899, Smpd1,
Gm45266, ENSMUSG00000109869, Rnaseh2a, Herpud1, Gm15890, ENSMUSG00000110586, Zfp1, Rpl4, Zwilch, Dpp8, Snx22, Gm27231, Nicn1, Terf1, ENSMUSG00000077939, Steap3, Ptpn7, Nek7, Gm29441, Slc19a2, Aim2, ENSMUSG00000103636, ENSMUSG00000085666, Tmem259, 4933440J02Rik,
Gm47009, Zbtb39, Aftph, 4930412M03Rik, Gm11715, Ddx24, Tnfaip2, Gm48248, Trgv7, Nqo2, Zfp595, ENSMUSG00000052293, 4930572G02Rik, Diaph3, Gm49077, Rpl8, Csf2rb2, Grap2, Tmbim6, Parl, Nxpe3, Gm21926, Rab11fip3, Mtch1, Glo1,
Ammecr1l, Tmx3, Znhit2, Hnrnpul2, Snora57, 1810009A15Rik, Mir5136, Gm49416, Gcnt1, Mxi1, Slc18a2, Arhgap21, Gm13375, Gm53031, Egfl7, Rbm43, Wipf1, Cdan1, ENSMUSG00000105465, E130215H24Rik, Nanp, ENSMUSG00000085483, Cnbd2, ENSMUSG00000088226, Larp1b,
Sema6c, Zzz3, Spink4, Gne, Ttc39a, Ttc39aos1, Cyp4b1-ps2, Ndufs5, Dnajc8, Paqr7, Gm23834, Efhd2, Gm29367, Khk, Rfc1, Fbxo21, ENSMUSG00000088085, ENSMUSG00000086542, Gadd45a, St3gal5, Slc41a3, Zbtb45, Mir3100, Gipr, Rras,
Tlnrd1, Kcne3, Mrpl17, Tlcd3b, Cdipt, Cd151, Gm45479, Isyna1, Abhd8, Pkd1l2, Gm38092, Dnm2, Prdm10, Stt3a, Ubash3b, Neil1, Rnf123, Rpl10, Wdr12, ENSMUSG00000094655, Cops7b, F730311O21Rik, Mrps14, Ints7, Dtl,
Gm40617, Akap7, Tfam, Gm48882, Dtx3, Cnpy2, Sertad2, Or2y11, Phykpl, Zfp39, ENSMUSG00000086063, Rnf187, Zfp867, Mpdu1, Mir1934, Cltc, Snord104, Gm22711, ENSMUSG00000105884, Ttc32, Gm48607, Bzw2, Arl4aos, Pnn, Pygl,
Zbtb25, Ppp1r13b, Akr1e1, ENSMUSG00000094772, H2bc13, ENSMUSG00000114732, F2rl2, Pik3r1, Abhd4, Carmil3, 1700108F19Rik, Abcc4, ENSMUSG00000115017, Gm9568, Gm17597, Aco2, Gm49502, Slx4, Magef1, Gp5, Tfrc, Tnk2, Ifnar2, Unkl, Gm50108,
Plin3, ENSMUSG00000114235, Gm6937, Zfyve27, Abi1, Cercam, Slc43a1, Gm13876, Tmem62, Tmem127, Scand1, C030034L19Rik, Armc1, Tpm3, Rab13, Trmt13, Nbn, Gm12951, Phactr4, Cnr2, Hnrnpr, Rer1, Morn1, Hycc1, Insig1,
Gm26608, Ankrd17, Gm35315, Srsf9, Cox6a1, ENSMUSG00000107288, Gm42930, Fam216a, Gpn3, Vps37b, Gm43661, Kmt5a, Mospd3, ENSMUSG00000105408, Gcc1, Vamp8, Tet3, Tmem40, 1700063H04Rik, Nucb1, Fanci, Sema4b, Gm37716, Gm45614, Gm45141,
Aldoa, Armc5, Zfp696, ENSMUSG00000109879, Rpgrip1l, Fto, Pdp2, Cep57, Zfp809, Cbl, Zfp609, Gm37962, Mst1, 1110059G10Rik, Kif15, Ikbkg, Fam3a, 2810403D21Rik, Gm15261, Smap1, Stk17b, Relch, Pign, Or6k2, Gm37432,
Cd46, Gm48614, Bsg, Gnptab, Scyl2, 1500026H17Rik, Rpl6l, F420014N23Rik, Dctn2, Gas2l1, Xbp1, H2az2, Il4, Trpv2, Fam222b, Atad5, Rpl19, ENSMUSG00000065820, Sphk1, ENSMUSG00000043993, Polr1f, Gm47218, Golga5, ENSMUSG00000097476, H4c12,
Fhit, Ndst2, ENSMUSG00000077797, Ncoa4, Rnase6, Dad1, Cideb, Pspc1, Cdadc1, Kbtbd7, Bora, Mzt1, Rpl3, Tef, Phf5a, Pla2g10, Top3b, Bach1, Gm49618, Acat2, Gpr108, ENSMUSG00000092979, Psmg2, Cep76, Nudt22,
Trpt1, ENSMUSG00000118100, Vps13a, ENSMUSG00000046388, Gm46644, Gm29261, Frmd4a, Gm37766, Ehmt1, ENSMUSG00000039798, Pdk1, Ubr1, Adissp, Tspyl3, Pkig, Ca1, Noct, Supt20, Arln, 4933405D12Rik, Pla2g12a, Hadh, Trmt10b, Srsf10, Aldh4a1,
Sh3bp2, Tbc1d14, Klf3, Cops4, ENSMUSG00000087786, Zkscan1, Slc46a3, Mkln1, Mkln1os, Gm31520, Serbp1, Gm43890, Timcc, Gm44204, Cracr2a, Gm44069, Map3k10, Rasgrp4, Hpn, Polg, ENSMUSG00000108599, Stard10, Or52d1, Gm45355, Sox6,
Polr3e, Gm21974, Vkorc1, Kcnq1ot1, ENSMUSG00000108941, Zfp869, Ripor1, Mthfsd, Rnf166, Ctu2, A530010L16Rik, ENSMUSG00000077614, Mir7650, Gm38346, Siae, Gm20444, ENSMUSG00000110827, Dusp7, Gorasp1, Ttc21a, Csrnp1, Zfp451, Gm23722, Gls, Mob4,
Abcb6, Trip12, Dtymk, Gin1, Ppp1r15b, Ivns1abp, Ppil4, Ginm1, Gm32283, Gtf3c6, ENSMUSG00000065870, Snord3a, Gm49454, Ddt, Appl2, Gm48851, Gm29585, Sec14l2, Snora9, Snhg15, Ifi47, Hnrnpab, Or2y6, Gjc2, Vamp2,
Wrap53, Pitpna, ENSMUSG00000088091, Rara, Top2a, Dhx8, Slc4a1, Mif4gd, Asxl2, 1110002L01Rik, Siva1, Nkapl, H3c1, Faf2, Gm31218, Trim23, Pelo, Gm48163, Wapl, Tm9sf1, Gm49747, ENSMUSG00000105167, Sco2, ENSMUSG00000118456, ENSMUSG00000092978,
Prkag1, Abcc5, Gramd1c, Ift57, Runx1, Sft2d1, 4930506C21Rik, Gm49987, Luc7l, Treml2, Crem, Txnl1, Wdr7, Gm50368, Rasgrp2, Tm9sf3, Scd2, ENSMUSG00000085353, Fubp3, Garnl3, Phf19, Wdsub1, Ubr3, A930018P22Rik, Vps18,
ENSMUSG00000087405, Cst7, Entpd6, Ergic3, 6430550D23Rik, Rbm39, Zbtb46, Gm37488, Slc33a1, ENSMUSG00000074513, Cdc42se1, Mllt11, Ecm1, Anp32e, ENSMUSG00000104835, Asb17os, Cdcp2, Txndc12, Atp5if1, Gm12999, Wdtc1, Crocc, Gm16008, Orc5, 6030443J06Rik,
Gm43499, Grsf1, ENSMUSG00000098711, ENSMUSG00000098793, Slc26a1, Gm42797, Aacs, Ufsp1, Mir8116, Fbxo24, ENSMUSG00000029720, Lrch4, Mafk, Akr1b1, Nagk, Pcbp1, Gm44045, Sec13, Borcs5, H4c16, Gm43969, Recql, Golt1b, Zfp180, Pafah1b3,
Zfp27, Mir7668, Garre1, Nudt19, Snord32a, Rpl13a, Ldha, Isg20, Tpp1, Nsmce1, Fbxl19, Stxbp2, Plvap, Mvb12a, Med26, F2rl3, Rbmxl1, Tmem208, Fbxl9, Gm26497, Spire2, Med17, Spa17, ENSMUSG00000099213, Plekho2,
Traip, Impdh2, Uqcrc1, 5830454E08Rik, Flicr, Ndufa1, Rnf113a1, Hprt1, Yipf6, Gm38342, 4930444A19Rik, Plekhm3, ENSMUSG00000097564, Armc9, Clasp1, Gm47996, 2810414N06Rik, Hnrnph3, Pbld2, Ank3, Ap3d1, Ikbip, Apaf1, Mir1931, Glipr1,
Vrk2, Vdac1, Inpp5k, Evi2b, Chct1, Atp5mc1, Cisd3, ENSMUSG00000085245, Tmem94, Sphkos, Septin9, Pcyt2, Dtnb, Colec11, Glrx5, ENSMUSG00000113830, Zmynd11, B3galnt2, H3c3, H2bc3, H2ac5-ps, ENSMUSG00000106595, Dtnbp1, Dok3, Ell2,
ENSMUSG00000114125, Mccc2, Mast4, Kif2a, 1810062O18Rik, ENSMUSG00000114985, Cdh24, Gm17606, Gm18146, Fdft1, Sucla2, ENSMUSG00000060530, Derl1, Polr3h, Ndufa6, Gm49479, Eif4g1, Nsun3, Rcan1, ENSMUSG00000117324, Mlst8, Ndufb10, Atp6v0e, Cyp4f41-ps, Zfp472,
Oard1, Mpnd, ENSMUSG00000117315, Gm19696, Mppe1, Spire1, Acaa2, Ark2n, ENSMUSG00000056682, Vps51, Gm50324, Mir101b, Zdhhc16, Exosc1, Sfxn3, Ak1, Gm10801, Chchd5, Ctsz, ENSMUSG00000088004, Ccna2, ENSMUSG00000084058, Lysmd1, Scnm1, ENSMUSG00000000562,
Gm53046, Ampd2, Slc35a1, Frmpd1os, 4930522O17Rik, Susd1, Cyp4x1, Cyp4x1os, Rps6ka1, Rcan3, Ddost, Agap3, Il6, Maea, Pi4k2b, Gm42734, Gm43144, 5430416N02Rik, Lin54, Gm36793, Nudt9, Lrrc8d, 4930401G09Rik, Bicdl1, Sh2b3,
ENSMUSG00000104872, Gm42424, Gm26628, Mrpl53, ENSMUSG00000087578, Wbp1, Nat8f1, Tprkb, Clec4e, Gabarapl1, ENSMUSG00000097675, Gm15929, Isoc2a, Trim28, Tmem160, Plekhg2, Samd4b, Mir7052, ENSMUSG00000108322, Rcn3, Gm45669, Mfge8, Fes, Gm45222, Kctd14,
Gm34821, Tomt, Ctr9, ENSMUSG00000000486, Cimap1a, Nlrp6, Tnfrsf22, Pbx4, ENSMUSG00000110386, Cpne7, Ntpcr, Sesn3, Slc44a2, Gm39302, Tirap, Oaf, Sik3, Cul5, Spg21, Ciao2a, Mto1, Gm17324, Ccr8, Tfe3, Rb1cc1,
ENSMUSG00000090031, ENSMUSG00000102202, Tpp2, Ndufb3, Hycc2, ENSMUSG00000093956, Capn10, Gm28466, Gm37759, Soat1, Prdx6, H3f3a, H3f3aos, Rrp15, ENSMUSG00000097784, Flvcr1, Gm18557, Tpgs1, ENSMUSG00000089146, Zdhhc17, Cpsf6, Tbk1, Nudcd3, A730071L15Rik, Sptbn1,
Trp53, Gabarap, Spns2, Spns3, Hic1, Rab11fip4os1, Psmd11, Rab5c, ENSMUSG00000065767, Cdc27, Myl4, Wdcp, ENSMUSG00000086689, D130020L05Rik, Ppp4r3a, H1f5, H1f1, Gmds, ENSMUSG00000113965, Ssr1, Edn1, Cap2, ENSMUSG00000114752, Rnf144b, Ctla2a,
Gm49391, Lysmd3, Kdg4, ENSMUSG00000096383, Osgep, Apex1, Egr3, Obi1, Zfr, Ndufb9, Tatdn1, Scrib, Pla2g6, Ttll1, Senp1, ENSMUSG00000097150, Sp1, ENSMUSG00000099099, Spidr, Gm32679, Hes1, Xxylt1, Rubcn, Or5ac20, ENSMUSG00000116964,
Prdm15, Serac1, Gtf2h5, Zfp948, Snora64, Uqcc4, Nhlrc4, Gm50013, ENSMUSG00000086485, Gm26885, Polr1c, Yipf3, Dpy30, ENSMUSG00000117611, ENSMUSG00000117359, Apc, Reep5, n-R5s25, Nr3c1, Zfp608, Gm4221, Nedd4l, ENSMUSG00000088689, Gm23119, Fads3,
Psat1, Lzts2, Pprc1, Gm30381, Add3, Gm20532, Gfi1b, Kyat1, Aif1l, 6430710C18Rik, Nckap1, Dusp19, ENSMUSG00000099206, P2rx3, Iftap, Rag1, Ctdspl2, Dnaaf9, Tpx2, Stau1, Ripor3, Gm14236, Gm20490, Uckl1, Pklr,
Golph3l, Gm42671, Sike1, I830077J02Rik, Sass6, Pkn2, Gm43646, Dnase2b, ENSMUSG00000064731, Fbxl4, Dnajc25, Prpf4, Cdc26, ENSMUSG00000098669, Leprot, Mier1, Btf3l4, Guca2a, Macf1, Agrn, Abcb4, ENSMUSG00000089975, Gm43809, ENSMUSG00000097271, Slc2a9,
Gm43790, Gm5108, Nfxl1, Pole, Selplg, Ssh1, Mmab, Mvk, ENSMUSG00000090728, P2rx7, Gm42425, Crcp, Mir3965, Aimp2, ENSMUSG00000079109, Cdk8, Hmgb1, Gm43961, Capza2, Gm25260, Kdm3a, Rab7, Mrps25, Gm20705, Crbn,
Dcp1b, Pex5, Gnb3, 2310001H17Rik, Dusp16, Tnnt1, Gm36371, Lig1, Zswim9, Gm20479, Zfp780b, Aspdh, Bcat2, Tmem135, Gm44995, Pgm2l1, Lamtor1, Art5, Gm45236, Palb2, ENSMUSG00000108452, Nfatc2ip, Kctd13, Bag3, ENSMUSG00000097595,
Uros, F10, Ap3m2, ENSMUSG00000054822, Golga7, Gm45412, Gm45745, Klhl26, Tradd, Fbxl8, Matcap1, ENSMUSG00000110611, Slc7a6, Kbtbd3, Gm24067, Mpzl2, Hacd3, C430002N11Rik, Tcaim, Mospd1, Cox5b, ENSMUSG00000103159, Mrps9, Gm8357, Gm29113,
Bard1, Fbxo36, ENSMUSG00000101955, Csrp1, Tnni1, Camsap2, Uap1, Gm37748, Dedd, Zbtb18, Angel2, Vash2, Gm40604, Gm5420, Ado, Specc1l, Chst11, Arhgef25, Selenom, Smtn, Ewsr1, Rhbdd3, Uqcrq, Atox1, Trim58,
Btnl10, 2310033P09Rik, ENSMUSG00000072898, Gm16075, ENSMUSG00000064856, Mir21a, Zpbp2, Psmd3, Gm12348, Rdm1, 4930417O22Rik, Mpp2, Pecam1, Exoc7, Tmc8, Cbx2, Gaa, Med6, Dglucy, Wars1, Wdr25, Ankrd9, H4c6, H4c4, ENSMUSG00000088030,
ENSMUSG00000104997, Gm48192, Mrpl36, Gm48730, Srek1ip1, Arl15, Tspan14, Prmt5, Cab39l, Setdb2, Dleu2, ENSMUSG00000097997, ENSMUSG00000098626, Med4, ENSMUSG00000088971, Gm10384, Ubr5, Gm49312, Fam91a1, Myc, ENSMUSG00000099958, Ptp4a3, Slc33a2, Chkb, ENSMUSG00000079242,
Gm44502, Itga5, Muc13, Senp7, ENSMUSG00000117039, Gm5165, Ppp2r1a, Gm49761, Atp6v0c, Traf7, Actl9, Ddx39b, Gm22589, H2-T24, Spdya, Ypel5, Hnrnpll, Gypc, Arap3, Epg5, Cd248, LOC132660285, Snx32, Syvn1, Sac3d1,
Atl3, Ints5, Smc5, Btaf1, Gm25268, Prdx3, ENSMUSG00000092845, Slc2a6, ENSMUSG00000090157, Gm35202, Rpl35, Phospho2, Cfap210, Gpr155, Elf5, Cat, 4931422A03Rik, Hipk3, Slc24a5, Itpa, ENSMUSG00000080880, Ndrg3, Srsf6, Ube2c, ENSMUSG00000086453,
Tnik, Zfp267, Mgarp, ENSMUSG00000102808, P2ry12, Fhdc1, Sema4a, Cks1b, Shc1, Dennd2c, 2010016I18Rik, Rnpc3, Gm30648, Lyn, Gm12402, Kif24, Nudt2, Fam219a, Dnai1, Il11ra1, ENSMUSG00000085351, Glipr2, Col15a1, Gm12530, ENSMUSG00000092345,
ENSMUSG00000086293, Cpt2, Nasp, Mutyh, Toe1, ENSMUSG00000081647, Slc30a2, Atp13a2, Rnf223, Crot, ENSMUSG00000099209, Gm37153, ENSMUSG00000104190, Ppp1cb, Lrpap1, Atp8a1, ENSMUSG00000104955, Rnf212, Ep400, Eif4h, Iqce, Gna12, ENSMUSG00000105714, Trrap, Rnf6,
Zc3hc1, Slc35b4, Krcc1, Mir8112, Gcfc2, Ccdc174, Gm44712, Rad18, Rassf4, Gm44260, Cdca3, Usp5, Vwf, Strap, Rps19, Bckdha, Rab4b, Ltbp4, Hipk4, Supt5, Zfp260, Faap24, Pop4, Gm28453, ENSMUSG00000088439,
Lrrc4b, Tmem143, Syngr4, Ttll13, Btbd1, Picalm, ENSMUSG00000108985, Fam168a, Stim1, Nrip3, Eif3c, Gm25579, ENSMUSG00000108617, ENSMUSG00000109137, Abraxas2, Arhgef18, Cers4, Gm44714, Ckap2, Smim19, Slc20a2, Gm38414, Slc25a4, Cenpu, Gm45358,
Zfp866, Tm6sf2, Kxd1, Arhgap10, ENSMUSG00000097882, Cnep1r1, Gm33023, Rrad, Cbfb, Cyb5b, Zdhhc7, A130014A01Rik, Map1lc3b, Cbfa2t3, Galnt2, Maml2, Gm47230, Gm16124, Mpi, Pkm, Ttk, Mapkapk3, Gm48007, Lars2, Pqbp1,
Timm17b, Klhl15, Mir223hg, Xkr9, Uggt1, Orc2, Gm15834, Espnl, Gm17090, ENSMUSG00000096712, Gm25663, Edem3, Shcbp1l, Sele, ENSMUSG00000102363, Gm37856, Gm37982, Hsd17b7, 3110045C21Rik, ENSMUSG00000089838, Kcnj10, ENSMUSG00000102219, Degs1, Katna1, Hint3,
Traf3ip2, Gm16364, Asf1a, Mcm9, Gstt2, Pwp2, ENSMUSG00000089228, Gna15, BC024063, Nedd1, Tmcc3, ENSMUSG00000112439, Rab21, ENSMUSG00000112301, Helb, ENSMUSG00000040195, Mtfp1, ENSMUSG00000077621, ENSMUSG00000068314, ENSMUSG00000082116, ENSMUSG00000049427, Adora2b, Gp1ba, P2rx1, Ywhae,
Mir7653, Rpl23a, ENSMUSG00000065676, ENSMUSG00000081828, Spag9, Nmt1, Cep95, Rptor, Gm11770, Adam17, Gm49586, Rrm2, Gm48905, Heatr5a, Arhgap5, Gm30025, Susd6, Gm47941, S2bpcox16, Synj2bp, ENSMUSG00000091947, Zfyve1, Gm8557, Ston2, Pfkp,
H2bc12, H2ac12, ENSMUSG00000104608, H3c6, ENSMUSG00000100760, Pak1ip1, A730081D07Rik, Tmem170b, ENSMUSG00000100071, Mylip, Higd2a, Nop16, Gm47246, Clptm1l, Cox7c, Hmgcr, Il6st, Zbtb35, Gm23502, Zcchc24, Dcp1a, Gm10371, Gm49132, Mmp14, Pinx1,
Ptk2b, Fhip2b, Gm37495, Card6, Ttc33, ENSMUSG00000087532, Ptger4, ENSMUSG00000088749, ENSMUSG00000116120, Dgat1, Triobp, Sun2, Gm16576, Gm49406, Ppp6r2, Pus7l, Irak4, Slc61a1, Prr13, ENSMUSG00000115819, Mgrn1, Klhl6, C730014E05Rik, Atp13a3, Ncbp2,
Ncbp2as2, ENSMUSG00000086324, Ccdc191, Qtrt2, Cd200r4, Sod1, Synj1, Chd1, Rab26os, Rhot2, ENSMUSG00000094785, ENSMUSG00000097305, Pram1, ENSMUSG00000096022, Trim10, Gm31818, Sos1, Fgf1, Prelid2, ENSMUSG00000093158, Gm49975, Pcyox1l, ENSMUSG00000117842, Ccdc88b, Fra10ac1,
Itprip, ENSMUSG00000075534, Entpd8, Slc34a3, Rnf224, ENSMUSG00000099041, Crat, Ntmt1, Dennd1a, Ppp6c, Dync1i2, Sp3os, Nup35, Nop10, Ccdc9b, Eif3j1, ENSMUSG00000104603, Ckap2l, Gm14023, Gins1, Rbck1, Eif6, Snx21, Vapb, Lsm14b,
Dcun1d1, Paqr6, Mir1905, Rps27, Gatad2b, ENSMUSG00000105350, Nudt17, Gm22341, St7l, Inka2, Clcc1, Gm17954, Egf, ENSMUSG00000104530, Ppp3ca, Runx1t1, Parail, Rngtt, Tceanc2, Cdkn2c, ENSMUSG00000095676, Ccdc24, Svbp, Nr0b2, ENSMUSG00000101493,
Pink1, ENSMUSG00000098364, Cda, Acot7, Prkcz, Gm15421, Xrcc2, Gm43851, Tbc1d1, Guf1, ENSMUSG00000107291, Sec31a, Ankrd13a, 4930515G01Rik, Oasl2, Arpc3, Cldn13, Irs3, Sun1, Gm43154, Gm25402, Gm44604, Gfpt1, Prokr1, Gm44423,
Gm26982, ENSMUSG00000108204, Gdf3, Clec4d, Grcc10, Rnu7, Ing4, Gm44597, Gm47861, Zfp667, Zfp111, ENSMUSG00000088354, Cyp2b10, Pak4, ENSMUSG00000109017, Zfp790, Etv2, Izumo1, ENSMUSG00000108603, Gm21057, Gm44648, ENSMUSG00000073985, Anapc15, Ipo7, Lyrm1,
ENSMUSG00000089631, Gm16201, Slc25a22, Fcer2a, Ing1, Tacc1, Gm45413, Gm45267, Spata4, ENSMUSG00000089708, Map1s, Dnajb1, Rln3, Nfix, Gm45640, Amfr, ENSMUSG00000110661, Ciao2b, Ctcf, Agrp, Gm5914, Kars1, Terf2ip, Cotl1, Spg7,
Tmed1, Gm37082, ENSMUSG00000087456, D630033O11Rik, Cxcr5, Nxpe2, Scamp2, Cyp1a1, Elovl5, Ibtk, ENSMUSG00000103715, Ebp, Mid1ip1, Uba1, Upf3b, F8, Fundc2, Spin4, Nono, Ogt, Gla, Hnrnph2, Tcea1, Ogfrl1, Gm8304,
Gm18303, Ankrd44, Nop58, Idh1, Gm26263, Pde6d, Scly, Thap4, Lct, Tmem9, Rgs1, Pla2g4a, Gm46246, Dhx9, Tor3a, Pbx1, Mpz, Sdhc, Tmem63a, Esr1, 4930598N05Rik, Nt5dc1, Ostm1, Ppa1, Aifm2,
Hk1os, Supv3l1, 4930507D05Rik, Ccar1, Ctnna3, Ggt1, Zfp280b, Itgb2, Trappc10, Gm47015, Kiss1r, Polr2e, Map2k2, Fhl4, Tmem263, Shmt2, Gm9176, ENSMUSG00000087111, Mir1933, ENSMUSG00000092626, Fam161a, Pnpt1, Ltc4s, Canx, Rmnd5b,
Septin8, Mir7671, ENSMUSG00000098502, ENSMUSG00000098349, Slc16a13, Gm23226, Snord4a, Slfn5, Tspoap1, Srsf1, Gm11508, Luc7l3, Pcgf2, Gsdma, Thra, Gm12359, Casc3, LOC115487808, Ddx5, ENSMUSG00000081103, ENSMUSG00000099630, ENSMUSG00000086733, Prkar1a, Kctd2, Acox1,
Ten1, Tnrc6c, Chmp6, Mafg, Tbcd, 5033421B08Rik, Hbp1, Acyp1, Tmem63c, Lgmn, Akt1, Gm47474, ENSMUSG00000076688, Rpl10a-ps2, Gm18856, Cdkal1, ENSMUSG00000114866, Gm48622, Idnk, Gm48295, Gm47602, Zfp369, Gm46430, ENSMUSG00000050334, Ptcd2,
Mrps27, Cwc27, Smim15, Gm47827, Anxa7, Comtd1, Nisch, Chd8, Gm43766, Gm3945, Dhrs1, Nop9, Cma1, Mcpt2, Cpap, ENSMUSG00000099039, Ctsb, Bnip3l, Bin3, Itm2b, Gm49053, Pou4f1, Rpl37, Gm7666, Mtmr12,
Rnf19a, Gm22353, Angpt1, ENSMUSG00000097805, Tmem65, Ago2, Zc3h3, Commd5, Maff, Gm20324, Ncaph2, Lmf2, Mapk8ip2, Twf1, Adcy6, Mcrs1, 1700120C14Rik, Fam186a, Dip2b, Cbx5, Hnrnpa1, Ccdc50, Gm49679, Gm15657, 4930578N18Rik,
Eva1c, B230307C23Rik, ENSMUSG00000097874, Riok2, Gm53028, Gm50433, ENSMUSG00000085185, Ntn3, Rab26, ENSMUSG00000117423, Msrb1, Nme4, Arhgdig, Syngap1, Ggnbp1, Bak1, Gm49773, Fance, Cyp4f16, Ly6g6f, Tnf, Nrm, Tnfrsf21, Pot1b, Micos13,
Washc1, Arhgap28, Gm20703, Dhx57, Morn2, ENSMUSG00000117361, Hspa9, Pfdn1, Diaph1, Rbm27, Gm4013, ENSMUSG00000117429, Ctif, Slc66a2, Sf3b2, Gm50203, Tigd3, Naaladl1, Fkbp2, Slc3a2, ENSMUSG00000108414, Lpxn, Gm9895, Mlana, Pcgf5,
Fbxw4, ENSMUSG00000092966, Taf3, ENSMUSG00000103570, Uap1l1, Camsap1, Mir3089, Bbln, Itprid2, Kbtbd4, Ndufs3, Ddb2, Pacsin3, Alkbh3, Rad51, Erv3, Gzf1, Slc52a3, Gm16098, Phf20, Rab5if, ENSMUSG00000085274, Gm14291, Tpd52l2, ENSMUSG00000106441,
Gm38357, Gpr171, ENSMUSG00000036381, Nmd3, Msto1, Zbtb7b, Pmvk, Ltap1, ENSMUSG00000105522, Pip5k1a, Gabpb2, Polr3gl, Phgdh, Mov10, Cyb561d1, Extl2, Slc30a7, Mir6380, Gtf2b, Gm2574, ENSMUSG00000048652, Prkacb, Usp33, Gm11827, Ndufb6,
Dcaf12, Gm12503, Ecpas, Shoc1, Trim32, Gm27046, Gm12631, Gm12682, Rnf220, Ctps1, Zfp69, Smap2, Clspn, Mir8119, Ubxn11, Capzb, Arhgef10l, ENSMUSG00000095878, Padi4, Zbtb17, Tmem278, Abcb8, Actr3b, Adgrf3, Tec,
Adamts3, Lrrc8c, Gm13827, Mettl27, Ints15, Gm42501, Slc7a1, Gm15409, ENSMUSG00000108207, Gm44432, Gm42852, Gm13848, Chchd3, Hipk2, Sofu1, Lrrc61, Aoc1, Snx10, Gm24355, Gm29438, Gm17034, Pcyox1, Gm44292, ENSMUSG00000089781, Hnrnpf,
Gm15856, Olr1, Pde6h, Ttyh1, Cdc42ep5, Tnni3, Kptn, Clptm1, Gm53033, Gm4598, Tmsb10b, Exosc5, Psmc4, Zfp36, Gmfg, Zfp568, Gm12774, Uri1, 2610021A01Rik, Vrk3, Zfp473, Sack1e, Gm44645, Man2a2, Furin,
Gm44851, Ramac, ENSMUSG00000055446, Or51a6, Irag1, Gde1, Dcun1d3, ENSMUSG00000108663, Kat8, Ate1, Gm44647, Bccip, Lmntd2, Muc6, Irf2, Armc6, Sugp2, Fkbp8, Bst2, Zfp961, Mcm5, Asf1b, Gm10644, Psmb10, Gan,
Tcf25, Gm31718, Gm45746, Gm10717, Olfm2, Icam5, Tlcd5, Usp2, Nlrx1, Bcl9l, Sdhd, Timm8b, Alg9, Sin3a, Gm17749, C2cd4a, Gm37955, Lrrc1, Slc17a5, Faim, Trf, Hyal3, P4htm, Dhx30, ENSMUSG00000094677,
Gm34425, Sacm1l, Rbm3, Rbm3os, Pasd1, Cetn2, Nsdhl, Lypla1, Mybl1, Rdh10, Gm10222, Gm28439, Gm28437, Gm28438, Bag2, Fer1l5, Gm16894, ENSMUSG00000041878, Tgfbrap1, Casp8, Eef1b2, Ndufs1, Fastkd2, Mdh1b, Ikzf2,
Fam124b, Col4a3, A630001G21Rik, Cops8, Otos, Ppip5k2, AA986860, ENSMUSG00000088779, Lax1, Optc, Ipo9, Rbm3-ps, Rnasel, C230024C17Rik, Gm28512, Tor1aip1, Cacybp, 4933417C20Rik, Gm37052, Gm16565, Igsf8, ENSMUSG00000103367, Aida, Brox, 1700056E22Rik,
Spata45, Mir3473c, Traf5, Gm26879, Utp25, Gm38036, Sgk1, ENSMUSG00000097705, Fam229b, Tube1, Mical1, ENSMUSG00000091184, Anapc16, Ascc1, Vsir, Prf1, Stox1, 2610028H24Rik, Mcm3ap, Ybey, Agpat3, Eef2, Sirt6, ENSMUSG00000088270, Rtcb,
Fbxo7, ENSMUSG00000097692, Mon2, Avil, Smarcc2, Patz1, Pla2g3, Gm11032, Peli1, Commd1b, Gm24398, ENSMUSG00000084769, Prorsd1, ENSMUSG00000085165, Bod1, Lcp2, Havcr2, Or2y10, Cnot6, ENSMUSG00000093006, 9530068E07Rik, Gdf9, Acsl6, Fnip1, Lyrm7,
Rasd1, Rai1, Tom1l2, ENSMUSG00000088956, ENSMUSG00000087003, Atp1b2, Cluh, Nufip2, ENSMUSG00000055072, Cct6b, Zfp830, Tubd1, Rps6kb1, Igfbp4, Vat1, Grn, Cyb561, Otop2, Caskin2, Gm16045, C1qtnf1, ENSMUSG00000085636, Bahcc1, Gm17541, ENSMUSG00000098314
